# mmu-miR-7045-5p

Organism: Mus musculus
Source: DIANA-TarBase v9

Targets supported by HITS-CLIP (1):
Rab33b
